Disease: nephronophthisis 14
Species: Rattus norvegicus
Database: Rat Genome Database disease ontology annotations
Description: A nephronophthisis that has material basis in homozygous mutation in the ZNF423 gene on chromosome 16q12.1.
Identifier: DOID:0111122
Synonyms: NPHP14
Parent terms: is a Joubert syndrome; is a nephronophthisis
Evidence codes: ISO sequence orthology

Genes annotated directly (1):
- Zfp423 (zinc finger protein 423): ISO from OMIM; ISO from ClinVar PMID:17576681
